# cell migration involved in kidney development

Organism: Gallus gallus
Source: Gene Ontology annotations
Aspect: biological process
Evidence codes: IEA electronic annotation

The orderly movement of a cell from one site to another that will contribute to the progression of the kidney over time, from its formation to the mature organ.

Genes annotated directly (1):
- VANGL2 (VANGL planar cell polarity protein 2): involved in, IEA

Identifier: GO:0035787
Parent terms: is a cell migration; part of kidney development
